Organism: Homo sapiens
Source: Alliance of Genome Resources disease annotations
Evidence codes: IAGP association of genotype and phenotype

Associated genes (1):
- POR (cytochrome p450 oxidoreductase): implicated, IAGP

Disease: Antley-Bixler syndrome with disordered steroidogenesis
An Antley-Bixler syndrome that is characterized at birth or prenatally by malformations and deformities affecting the majority of the skeleton and other areas of the body with autosomal recessive inheritance of the FGFR2 gene.
Identifier: DOID:0050462
Synonyms: ABS1; Antley-Bixler syndrome, autosomal dominant; Antley-Bixler syndrome like phenotype with disordered steroidogenesis; Antley-Bixler Syndrome with Genital Anomalies and Disordered Steroidogenesis; Congenital Adrenal Hyperplasia Due To Apparent Combined P450c17 and P450c21 Deficiency; POR deficiency
Parent terms: is a autosomal recessive disease; is a Antley-Bixler syndrome; is a Urogenital Abnormalities
